Organism: Drosophila melanogaster
Source: FlyEnrichr library GO Biological Process GeneRIF Predicted zscore
Set type: genes predicted for the term from their co-expression with genes already linked to it

Genes (27):
CHMP2B cpa Crag dl dos EndoGI Ets21C Jra Khc l(2)gd1 loco MAPk-Ak2 mop Myo31DF Pak Pak3 pes PGRP-LF pirk puc Rbsn-5 Rok snama Socs36E Spn42Da
trr upd3

Set: antimicrobial peptide production (GO:0002775)
